GO term: intracellular monoatomic cation homeostasis
Species: Bos taurus
Database: Gene Ontology annotations
Description: A homeostatic process involved in the maintenance of a steady state level of monoatomic cations within a cell. Monatomic cations (also called simple cations) are cations consisting of exactly one atom.
Identifier: GO:0030003
Synonyms: cellular monoatomic cation homeostasis
Parent terms: is a intracellular monoatomic ion homeostasis; is a monoatomic cation homeostasis
Child terms with annotated genes: intracellular calcium ion homeostasis (114); intracellular copper ion homeostasis (3); intracellular iron ion homeostasis (63); intracellular zinc ion homeostasis (25); intracellular sodium ion homeostasis (16); intracellular magnesium ion homeostasis (2); intracellular potassium ion homeostasis (12); intracellular manganese ion homeostasis (6); regulation of intracellular pH (52)
Aspect: biological process
Evidence codes: IBA biological aspect of ancestor; IEA electronic annotation

Genes annotated directly: involved in, IEA (5):
FXN, SLC4A11, CLN3, COX11, CNNM4

Genes annotated directly: involved in, IBA (5):
SLC39A12 SLC39A14 SLC39A4 SLC39A6 SLC39A8

Further genes annotated to more specific terms (260):
MTNR1A, CDH23, TRPC3, P55942, FTL, FBXL5, G3N313, LOC101905830, SMAD5, CLN5, ATP12A, MT2A, WNT5A, IREB2, ATP1A2, TMEM87A, ATP2B4, SLC4A5, A0AAA9S9T4, VAPB, LOC783993, DRD4, ASPH, STIM1, ATP6V1B2,
RMDN3, CACNA1A, BAK1, GLRX3, CCL3, PSEN1, TFR2, ATP2C1, SMAD1, SLC9A9, P55943, NCOA4, SLC24A3, LOC104970886, ABCB7, SLC9A1, CHRNA7, GPR39, TMEM9, SYNPO, SLC8A3, TNFRSF11A, PDZD8, SLC9C1, ATP1A4,
A0AAA9TZS7, RAB39A, TSPOAP1, PLN, EDNRA, HAMP, LOC101907769, CFTR, SCNN1B, HTR2B, SCNN1G, HCRTR1, MT1A, RAB20, CNR1, WFS1, CCDC47, ATP1B2, SLC9A8, RNASEK, SLC39A7, SLC9A5, ATP6AP1, RYR1, GDF2,
FTMT, HPX, CALB2, CCL5, PICALM, SLC30A8, PPT1, TMCO1, ATP2A3, ATP2B1, SLC9A2, LOC613358, ATP6V0D1, TM9SF4, ATP6V1A, MCOLN1, SCNN1A, AFG3L2, SLC24A2, SLC30A5, STC2, SLC4A7, ATP13A2, ADCY10, ATP4B,
COX19, CAV1, LOC107132075, SLC35G1, SLC30A9, CYB561A3, SCO2, A0ABI0NRW7, MCU, ATP13A4, TMEM178A, ATP6V1D, CALB1, SLC30A10, KCTD17, SLC8A2, TRPC2, SV2B, OSBPL2, TF, CYBRD1, LOC112445020, ANXA6, EDN2, SLC9A3,
SLC40A1, A0A3Q1NGZ9, VMA22, SMDT1, DMTN, TUNAR, SLC11A1, ATP6V0A1, ZNG1, SLC39A13, HJV, TMEM175, ATP13A1, STOML2, EGLN1, RAB38, CASR, SLC26A3, A0A3Q1MM35, SLC30A1, CD40, MICU1, SLC4A10, TMEM163, G3MWZ8,
ATP1A3, ATP2A1, ITPR1, TRPC1, SLC10A7, MICU3, RAB7A, MAIP1, CAV3, KCNH1, FTH1, RYR3, KCNK16, SOD1, SPPL2C, ATP4A, TMC8, TRPC7, ATP1A1, ATP6V1B1, BOLA2B, ACO1, KCNJ13, ATP7A, CA2,
MYC, CISD1, SLC8A1, CCL8, LOC112441543, NPTN, TGM2, ATP1B3, RGN, FKBP1B, TRPM7, SLC24A1, HVCN1, SLC24A5, HTR2A, LETM1, GCM2, SLC1A1, CYB561, ATP6V1H, GPHR, LACC1, MT3, MECR, MCUR1,
RYR2, SLC4A8, HCRTR2, F1MUL1, ATP2B2, LOC407218, ATP6AP2, A0AAA9T4U7, PRKACA, FRRS1, SLC30A7, A0AAA9T9A8, PTH, SLC7A11, EDN1, ATP6V0D2, SLC4A4, TRPA1, PKHD1, STIM2, DRD3, G3MXN1, ATP6V0A2, TRPC4, SLC4A9,
TMEM165, NPPC, PACS2, NUBP1, SLC41A1, PML, ATP1B1, LAMP1, CDH5, STC1, TPCN2, CAV2, FATE1, SELENOK, BMP6, LOC533308, SLC9A4, MCUB, SCARA5, GRN, ATP6V0A4, HMOX1, HEPHL1, PTH1R, ATP6V1G1,
SLC24A4, TRPC6, VPS54, KCNMA1, ATP13A5, DHRS7C, CHP1, SLC11A2, TFRC, CLCC1
